Gene set: GOBP_REGULATION_OF_RESPONSE_TO_OXIDATIVE_STRESS
Species: Homo sapiens
Database: MSigDB 2026.2.Hs, GO biological process
Description: regulation of response to oxidative stress
Exact source: GO:1902882

Members (32):
ADCYAP1R1, DHFRP1, MACROH2A1, GGT7, USP25, ALOX5, FBLN5, ATP7A, FADS2, SESN2, PNPLA8, SESN1, AIFM2, STOX1, CD36, BMP7, PINK1, MCTP1, MIR132, KEAP1, PRKN, SESN3, GCH1, SELENON, ATOX1,
SLC25A14, PRNP, DHFR, ABCD1, RBX1, MAPKAP1, NFE2L2
